minus-end directed microfilament motor activity
Homo sapiens, Gene Ontology annotations

A motor activity that generates movement along a microfilament towards the minus end, driven by ATP hydrolysis. The minus end of an actin filament is the end that does not preferentially add actin monomers.

Identifier: GO:0060001
Synonyms: minus-end directed actin-filament motor activity; pointed-end directed actin-filament motor activity
Parent terms: is a microfilament motor activity
Aspect: molecular function
Evidence codes: NAS non-traceable author statement

Genes annotated directly (1):
- MYO6 (myosin VI): enables, NAS PMID:10519557
